ZNF160 (zinc finger protein 160)
Homo sapiens, ChEA3 tissue library, pancreas

Content: genes co-expressed with the factor in samples of this tissue

Co-expressed genes (300):
ZNF808 ZNF528 ZNF841 ZNF701 ZNF154 ZMYM2 ZBTB46 ZNF432 TPM3P9 SENP7 SMG1P1 ZNF264 HIF3A ZNF765 RBM5 SYNE1 ELF2 ZNF611 CFAP91 KIF27 ZBTB37 ZNF224 ZNF266 ZNF608 CHD6
RLF ZNF529 KLHL24 ZNF8 ZNF549 ZNF3 KANSL1L SPATA6L ZNF451 ZDBF2 OSBPL2 ZNF813 ZNF525 PLAG1 ZNF83 ZNF347 ARID3B GPATCH2L LMBR1L SP4 TMEM67 SETD5 ZNF124 BRWD1 ZNF586
ZNF621 CDK13 ZNF711 CCDC66 PARGP1 INPP5B TULP4 HYDIN ZNF460 ZNF431 MDM4 ZNF44 ZNF418 ZNF445 N4BP2 KLHL11 BIRC6 MGA USP3 HELZ KANSL1 AGPAT4 EFCAB6 RBM33 RASGEF1B
ZNF532 HERC1 ZNF417 ZNF274 AGO4 ANKRD36BP2 ZBTB16 PHF3 GAPVD1 MYO9A ZNF761 ZNF211 ZNF791 ZNF548 UGGT2 CHMP1B2P FAM227A MEIS1 POU2F1 PPP1R3B ANKRD44 TTC6 ALMS1 SMG1P3 ZNF776
ZNF134 ABCB4 AGO3 STAG3 RFX3 L3MBTL1 DNHD1 TET2 NSD3 ZNF225 HIC2 INO80D N4BP2L2 PRKG2 NFX1 RP11-453N18.1 GOLGA6L4 DPY19L3 PCGF3 PHC3 ZNF555 XRN1 OVGP1 SANBR ZNF606
SHPRH TLK2 PLEKHH1 ZC3H6 ADGRD1 TFDP2 NAIP ZNF671 ZNF554 VWCE UNC13C RABL2A RELL1 SENP5 DZANK1 RICTOR INKA2 SBF2 SDHAP1 MANBA CSF3R TOGARAM1 LCOR LHFPL5 SLC30A4
RP11-1023L17.1 YPEL4 AFF2 TIGD1 ARID2 ATXN1 CHD7 LRCH3 FRMD4B ZNF292 CCDC180 GALNT16 TMEM178A PDE4C USP15 DCAF5 BLOC1S6 CDKL5 CLK1 ZNF766 CHD2 B3GAT1 FNTA ZNF816 CECR2
CHFR RBM39 ZNF440 FGD6 ZNF419 HMBOX1 DRC3 ZNF426 WHAMMP3 SACK1F NPHP3 CFLAR KDM4B TCTN2 KALRN EVI5 H4C5 TUT4 GTF2IP12 DNMT3A DNAH6 LINC01347 KDM2B GTF2IP20 PTBP2
ZNF609 CEP85L ITK ZNF644 LRIG2 ADGRV1 HOOK3 MAP3K4 CLEC2D ZNF516 ZNF552 DNAH7 ZNF483 MYCL DOP1A UBE3A MORC4 CREBRF ZNF518B SLC35F1 RP11-153M7.3 MAGED4 PI4KAP2 DNAAF9 UTRN
ZNF439 HACE1 KEL ACSM2B ORC4 ZNF382 KLHL3 DNAH1 YEATS2 RP11-274B21.1 RAB11FIP4 DMTF1 RGPD8 ZNF587 BAZ2B SETD2 WDR73 SMG1P5 RBM44 RABGAP1L CA5B IQUB PDE7A ZFP14 ZC3H12B
DCAF16 ZNF773 ATM MAN1A2 ARHGAP5 RGPD5 ZNF557 CEP192 KDM4C GNRHR2 SLCO4C1 SLC24A1 NCBP3 BTBD19 PHF21A ZNF587B IRGQ SCAND2P GRIPAP1 ZNF814 KPNA5 GOLGA8N CLN8 PLCD1 SCAI
CEP97 PCDHGA8 RIMBP3C ACVR2B SCML4 DDHD1 MTR ZNF649 PBXIP1 ADAMTS7 TYRO3 PARP15 SATB1 ASAP3 FAM241A KIAA1958 GPC2 PCM1 DNAH10OS PDK1 GSTM2 STAT2 NPHP1 AK9 KDM5B
